# Abruzzo-Erickson syndrome

Organism: Homo sapiens
Source: Orphanet rare diseases and associated genes

An orofacial clefting syndrome that is characterized by a cleft palate, ocular coloboma, hypospadias, mixed conductive-sensorineural hearing loss, short stature, and radio-ulnar synostosis.

Associated genes (1):
- TBX22 (T-box transcription factor 22): disease-causing germline mutation(s), PMID:22784330

Identifier: ORPHA:921
Parent terms: is a Orofacial clefting syndrome; is a Multiple congenital anomalies/dysmorphic syndrome without intellectual disability; is a Syndromic urogenital tract malformation; is a Genetic multiple congenital anomalies/dysmorphic syndrome without intellectual disability
